gamma-catenin binding
Xenopus tropicalis, Gene Ontology annotations

Binding to catenin complex gamma subunit.

Identifier: GO:0045295
Synonyms: plakoglobin binding
Parent terms: is a protein binding
Aspect: molecular function
Evidence codes: IBA biological aspect of ancestor

Genes annotated directly (2):
- apc (adenomatous polyposis coli): enables, IBA
- apc2 (adenomatosis polyposis coli 2): enables, IBA
